# LUSUTROMBOPAG

Organism: Homo sapiens
Source: Probes & Drugs

Targets (18):
- DRD1 (dopamine receptor D1): biochemical pActivity 5.54
- CHRM1 (cholinergic receptor muscarinic 1): cellular pActivity 4.79
- SLC18A2 (solute carrier family 18 member A2): biochemical pActivity 5.39
- PDE4A (phosphodiesterase 4A): biochemical pActivity 4.79
- TBXA2R (thromboxane A2 receptor): cellular pActivity 4.85
- MPL (MPL proto-oncogene, thrombopoietin receptor): agonist; drug target
- ADORA3 (adenosine A3 receptor): biochemical pActivity 6.48
- REP: biochemical pActivity 5.42
- ADRA1A (adrenoceptor alpha 1A): cellular pActivity 4.87
- PGR (progesterone receptor): biochemical pActivity 5.03
- PTGS1 (prostaglandin-endoperoxide synthase 1): biochemical pActivity 5.43
- HTR1A (5-hydroxytryptamine receptor 1A): biochemical pActivity 5.16
- ABCB11 (ATP binding cassette subfamily B member 11): biochemical pActivity 5.4
- ESR1 (estrogen receptor 1): biochemical pActivity 5.54
- DRD3 (dopamine receptor D3): biochemical pActivity 5.08
- KCNH2 (potassium voltage-gated channel subfamily H member 2): biochemical pActivity 5.31
- HRH3 (histamine receptor H3): biochemical pActivity 4.82
- F2 (coagulation factor II, thrombin): biochemical pActivity 4.71
